17965942-GeneList
Homo sapiens, Harmonizome dataset GeneSigDB Published Gene Signatures

Study: PMID:17965942
Link: http://genesigdb.org/genesigdb/signaturedetail.jsp?signatureId=17965942-GeneList
Set type: PubMedID
Association: gene-PubMedID associations by PubMedID of publication reporting gene signature
Measurement: association by data aggregation

Genes (17):
CD1D COL6A3 PTX3 EGR1 FGF7 CXCL5 FMOD CXCL10 LAMB1 PTGS2 NID2 IFIT1 IFIT3 SFRP2 VCAM1 NPNT CXCL1
